Rabies virus China/DRV: curated Gene Ontology annotations
Source: UniProt-GOA
Evidence codes: ISS sequence or structural similarity

GTPase activity (molecular function, GO:0003924)
- L (Large structural protein): enables, ISS

entry receptor-mediated virion attachment to host cell (biological process, GO:0098670)
- G (Glycoprotein): involved in, ISS

fusion of virus membrane with host endosome membrane (biological process, GO:0039654)
- G: involved in, ISS

negative stranded viral RNA replication (biological process, GO:0039689)
- L: involved in, ISS

host cell cytoplasm (cellular component, GO:0030430)
- L: located in, ISS
- M (Matrix protein): located in, ISS

host cell endomembrane system (cellular component, GO:0033645)
- M: located in, ISS

viral membrane (cellular component, GO:0036338)
- G: located in, ISS

virion membrane (cellular component, GO:0055036)
- M: located in, ISS
